# germ cell physiology variant

Organism: Caenorhabditis elegans
Source: WormEnrichr library Phenotype AutoRIF Predicted zscore
Set type: genes predicted for the term from their co-expression with genes already linked to it

Genes (200):
nono-1, T26C12.3, inx-2, E02D9.1, C55A6.10, moa-2, mis-12, rnp-3, swsn-1, fbxc-51, kbp-2, mdt-10, fkb-2, hmg-1.1, ccr-4, C03D6.9, C08B11.9, lsy-22, ceh-86, hcp-6, csn-5, dhhc-1, ZK930.6, tipn-1, exc-9,
nmat-2, hmg-11, swsn-7, Y39G8B.2, elb-1, rpb-7, cdt-1, lnp-1, Y73B6BL.12, skr-21, bra-1, snfc-5, dyrb-1, W09G3.8, psf-3, pig-1, csc-1, F33E2.5, arrd-1, lsm-1, coq-4, Y47D3A.20, C16C10.4, mag-1, cfim-1,
dpff-1, nova-1, sorf-1, snr-4, die-1, ing-3, orc-4, rpb-12, C36B1.14, atg-18, Y4C6B.1, snu-13, ostf-4, mig-14, F25H2.4, T05H10.4, D1046.18, snr-5, sto-1, M142.8, lin-37, his-24, mrg-1, scc-1, chdp-1,
par-2, bir-1, lido-9, pot-1, bath-9, tam-1, mafr-1, gsp-2, cdl-1, sam-4, C40A11.2, mom-5, EEED8.15, pqn-53, blos-1, T24B8.3, rpl-41.1, hil-3, sex-1, hil-2, wac-1.2, inx-3, F52D10.2, rfc-3, snr-6,
elof-1, T07A9.15, cdc-14, lgg-1, hel-1, ubc-3, swsn-6, ubh-2, rsp-2, nfyb-1, R02D5.1, erh-2, rpb-6, hrpa-1, attf-2, cht-1, htz-1, C06E1.1, knl-3, mog-3, ani-1, snr-1, arf-1, smo-1, C39B5.2,
T23C6.4, rsp-4, F13C5.2, atz-1, snr-3, F38B7.3, C40A11.4, T05H4.11, Y39A1A.3, zen-4, ced-4, rpb-10, T09B4.5, C08F1.10, hmg-1.2, pbrm-1, Y69A2AR.28, his-72, sys-1, Y37E11AM.2, nra-3, T28A11.22, jmjd-2, asd-1, sftb-6,
rnp-4, M01E11.1, F27C1.4, taf-10, cks-1, hlh-2, C05D9.7, eya-1, K12H6.6, cyk-4, unc-59, rsp-6, C07D10.5, T22C8.3, ztf-29, R05F9.9, copz-1, T19H12.2, Y82E9BR.17, tres-1, cdc-25.2, hlh-14, F22B5.10, dib-1, Y48G1C.12,
R11G1.7, brc-1, ZK484.3, F54D5.5, pola-1, gfl-1, Y48A6B.3, cav-1, C35E7.5, ags-3, C06E2.5, mif-3, C02B10.4, spdl-1, bcl-7, dscc-1, tost-1, fox-1, zip-7, dpy-30, rnp-2, T23F2.5, ced-9, lin-54, ubc-16
